# 60S ribosomal subunit, cytoplasmic (human)

Organism: Homo sapiens
Source: Enrichr library CORUM
Set type: subunits of a protein complex or assembly
Resource: http://mips.helmholtz-muenchen.de/genre/proj/corum/

Genes (47):
- RPL22P11 (ribosomal protein L22 pseudogene 11)
- RPL37 (ribosomal protein L37)
- RPL13P12 (ribosomal protein L13 pseudogene 12)
- RPL8 (ribosomal protein L8)
- RPL11 (ribosomal protein L11)
- RPL35A (ribosomal protein L35a)
- RPL26P16 (ribosomal protein L26 pseudogene 16)
- RPL24P6 (RPL24 pseudogene 6)
- RPL7P16 (ribosomal protein L7 pseudogene 16)
- RPL31P49 (ribosomal protein L31 pseudogene 49)
- RPL15P22 (ribosomal protein L15 pseudogene 22)
- RPL14 (ribosomal protein L14)
- RPL6P10 (ribosomal protein L6 pseudogene 10)
- RPL35 (ribosomal protein L35)
- LOC653881
- RPL37A (ribosomal protein L37a)
- RPL36 (ribosomal protein L36)
- RPL18 (ribosomal protein L18)
- RPLP2 (ribosomal protein lateral stalk subunit P2)
- UBA52 (ubiquitin A-52 residue ribosomal protein fusion product 1)
- RPL23P6 (ribosomal protein L23 pseudogene 6)
- RPL10P6 (ribosomal protein L10 pseudogene 6)
- RPL18AP6 (ribosomal protein L18a pseudogene 6)
- RPL13AP5 (ribosomal protein L13a pseudogene 5)
- RPL34 (ribosomal protein L34)
- SNORA7A (small nucleolar RNA, H/ACA box 7A)
- RPL30 (ribosomal protein L30)
- RPL17P36 (ribosomal protein L17 pseudogene 36)
- RPL29P12 (ribosomal protein L29 pseudogene 12)
- RPL23A (ribosomal protein L23a)
- RPL41 (ribosomal protein L41)
- RPLP0 (ribosomal protein lateral stalk subunit P0)
- RPLP1 (ribosomal protein lateral stalk subunit P1)
- RPL36AP37 (ribosomal protein L36a pseudogene 37)
- RPL19 (ribosomal protein L19)
- RPL5P1 (ribosomal protein L5 pseudogene 1)
- RPL7AP70 (ribosomal protein L7a pseudogene 70)
- RPL27A (ribosomal protein L27a)
- RPL21P53 (ribosomal protein L21 pseudogene 53)
- RPL28 (ribosomal protein L28)
- RPL12P19 (ribosomal protein L12 pseudogene 19)
- RPL38 (ribosomal protein L38)
- RPL9P25 (ribosomal protein L9 pseudogene 25)
- RPL27 (ribosomal protein L27)
- RPL4P5 (ribosomal protein L4 pseudogene 5)
- RPL10AP6 (ribosomal protein L10a pseudogene 6)
- RPL39 (ribosomal protein L39)
